Organism: Danio rerio
Source: Gene Ontology annotations
Aspect: molecular function
Evidence codes: IBA biological aspect of ancestor; IEA electronic annotation; ISS sequence or structural similarity

Genes annotated directly (6):
- bag6l (BCL2 associated athanogene 6, like): enables, ISS
- psme4a: enables, IEA
- psme4b: enables, IEA
- psmf1: enables, IEA
- psmg1: enables, IBA
- rad23b (RAD23 homolog B, nucleotide excision repair protein): enables, IBA

GO term: proteasome binding
Binding to a proteasome, a large multisubunit protein complex that catalyzes protein degradation.
Identifier: GO:0070628
Parent terms: is a protein-containing complex binding
